erythrocyte differentiation
Canis lupus familiaris, Gene Ontology annotations

The process in which a myeloid precursor cell acquires specializes features of an erythrocyte.

Identifier: GO:0030218
Synonyms: erythrocyte cell differentiation; erythropoiesis; RBC differentiation; red blood cell differentiation
Parent terms: is a myeloid cell differentiation; part of erythrocyte homeostasis
Child terms with annotated genes: enucleate erythrocyte differentiation (3); nucleate erythrocyte differentiation (1); erythrocyte development (20); definitive erythrocyte differentiation (1)
Aspect: biological process
Evidence codes: IBA biological aspect of ancestor; IEA electronic annotation; ISS sequence or structural similarity

Genes annotated directly (5):
- AHSP (alpha hemoglobin stabilizing protein): involved in, IEA; IBA
- EPAS1 (endothelial PAS domain protein 1): involved in, IBA
- EPO (erythropoietin): involved in, ISS; IBA
- HSPA9 (heat shock protein family A (Hsp70) member 9): involved in, IEA; ISS
- KIT (KIT proto-oncogene, receptor tyrosine kinase): involved in, ISS; IEA

Genes annotated directly: involved in, IBA; IEA (4):
ZFPM1, CASP3, FLVCR1, JAK2

Genes annotated directly: involved in, IEA (14):
CDIN1, GATA1, HCLS1, KCNQ1, KLF1, KMT2E, MFHAS1, MIMS2, MPIG6B, RACGAP1, RCOR1, SLC1A5, SLC25A38, UBA5

Further genes annotated to more specific terms (21):
A0A8I3P9J1, ABCB10, ALAS1, ALAS2, CDK5RAP3, CEBPG, DMTN, G6PD, HBA, HBB, HBM, LOC100855634, LOC485255, LOC609402, MED1, NEMP1, SH2B3, SLC25A40, SMIM1, TSPO2, ZBTB7A
